Gene set: PMC1867237__F3
Species: Homo sapiens
Database: Harmonizome dataset PFOCR Pathway Figure Associations 2023
Description: ErbB/Ras pathway and Wnt pathway (Pathway Figure Optical Character Recognition, )
Study: PMC1867237
Link: https://pfocr.wikipathways.org/figures/PMC1867237__F3.html
Set type: pathway

Genes (8):
- WNT10B (Wnt family member 10B)
- FGF3 (fibroblast growth factor 3)
- APC (APC regulator of Wnt signaling pathway)
- ERBB2 (erb-b2 receptor tyrosine kinase 2)
- DVL1 (dishevelled segment polarity protein 1)
- MYC (MYC proto-oncogene, bHLH transcription factor)
- GSK3B (glycogen synthase kinase 3 beta)
- WNT1 (Wnt family member 1)
